# N-acetylglucosamine catabolic process

Organism: Danio rerio
Source: Gene Ontology annotations
Aspect: biological process
Evidence codes: IBA biological aspect of ancestor

The chemical reactions and pathways resulting in the breakdown of N-acetylglucosamine. The D isomer is a common structural unit of glycoproteins in plants, bacteria and animals; it is often the terminal sugar of an oligosaccharide group of a glycoprotein.

Genes annotated directly (2):
- amdhd2 (amidohydrolase domain containing 2): involved in, IBA
- gnpda2 (glucosamine-6-phosphate deaminase 2): involved in, IBA

Identifier: GO:0006046
Synonyms: N-acetylglucosamine breakdown; N-acetylglucosamine catabolism; N-acetylglucosamine degradation
Parent terms: is a N-acetylglucosamine metabolic process; is a glucosamine-containing compound catabolic process
